# glutathione disulfide oxidoreductase activity

Organism: Sus scrofa
Source: Gene Ontology annotations
Aspect: molecular function
Evidence codes: IBA biological aspect of ancestor

Catalysis of the reaction: 2 glutathione + electron acceptor = glutathione disulfide + electron donor.

Genes annotated directly: enables, IBA (5):
A0A287ANJ1, A0A4X1UN71, A0A4X1TW40, GLRX, A0A4X1VQL6

Further genes annotated to more specific terms (7):
A0A8W4FJQ9, CLIC1, GSR, GSTO1, GSTO2, TXNRD1, TXNRD2

Identifier: GO:0015038
Synonyms: glutathione disulphide oxidoreductase activity
Parent terms: is a disulfide oxidoreductase activity
Child terms with annotated genes: glutathione-disulfide reductase (NADPH) activity (3); glutathione dehydrogenase (ascorbate) activity (4)
